Organism: Homo sapiens
Source: Probes & Drugs

Targets (6):
- ALDH1A1 (aldehyde dehydrogenase 1 family member A1): biochemical pActivity 4.4
- RORC (RAR related orphan receptor C): biochemical pActivity 6.35
- FTL (ferritin light chain): biochemical pActivity 4.5
- TGR: biochemical pActivity 4.3
- GAA (alpha glucosidase): biochemical pActivity 6.5
- LEF: biochemical pActivity 4.9

Compound: PD230637
